Organism: Rattus norvegicus
Source: Gene Ontology annotations
Aspect: molecular function
Evidence codes: IBA biological aspect of ancestor; IEA electronic annotation; ISO sequence orthology

Genes annotated directly (4):
- Cenpc (centromere protein C): enables, IEA; IBA
- Mlh3 (mutL homolog 3): enables, IBA; ISO
- Msh2 (mutS homolog 2): enables, ISO
- Msh3 (mutS homolog 3): enables, ISO

GO term: centromeric DNA binding
Binding to a centromere, a region of chromosome where the spindle fibers attach during mitosis and meiosis.
Identifier: GO:0019237
Synonyms: centromere binding
Parent terms: is a sequence-specific double-stranded DNA binding
